alpha-mannosidase activity
Homo sapiens, Gene Ontology annotations

Catalysis of the hydrolysis of terminal, non-reducing alpha-D-mannose residues in alpha-D-mannosides.

Identifier: GO:0004559
Parent terms: is a mannosidase activity
Child terms with annotated genes: glycoprotein endo-alpha-1,2-mannosidase activity (1); mannan endo-1,6-alpha-mannosidase activity (1); mannosyl-oligosaccharide mannosidase activity (10)
Aspect: molecular function
Evidence codes: EXP inferred from experiment; IBA biological aspect of ancestor; IDA direct assay; IEA electronic annotation; TAS traceable author statement

Genes annotated directly (7):
- MAN2A1 (mannosidase alpha class 2A member 1): enables, TAS; IEA; IBA
- MANEA (mannosidase endo-alpha): enables, IBA; IEA
- MANEAL (mannosidase endo-alpha like): enables, IBA; IEA
- MAN2B2 (mannosidase alpha class 2B member 2): enables, EXP PMID:1577805; EXP PMID:16115860; EXP PMID:19722277; IEA; 1 more
- MAN2A2 (mannosidase alpha class 2A member 2): enables, IEA; IBA
- MAN2B1 (mannosidase alpha class 2B member 1): enables, EXP PMID:11350179; EXP PMID:16115860; IDA PMID:16919251; EXP PMID:19722277; 5 more
- MAN2C1 (mannosidase alpha class 2C member 1): enables, EXP PMID:16848760; IEA; IBA

Further genes annotated to more specific terms (7):
- EDEM3 (ER degradation enhancing alpha-mannosidase like protein 3)
- MAN1A2 (mannosidase alpha class 1A member 2)
- MAN1A1 (mannosidase alpha class 1A member 1)
- EDEM2 (ER degradation enhancing alpha-mannosidase like protein 2)
- MAN1C1 (mannosidase alpha class 1C member 1)
- MAN1B1 (mannosidase alpha class 1B member 1)
- EDEM1 (ER degradation enhancing alpha-mannosidase like protein 1)
